# ZNF43

Organism: Homo sapiens
Source: miEAA, NPInter mature

microRNAs (32):
- hsa-miR-106a-3p
- hsa-miR-106b-3p
- hsa-miR-1251-5p
- hsa-miR-143-3p
- hsa-miR-190a-5p
- hsa-miR-199a-5p
- hsa-miR-199b-5p
- hsa-miR-20b-3p
- hsa-miR-214-5p
- hsa-miR-216a-3p
- hsa-miR-224-5p
- hsa-miR-27b-3p
- hsa-miR-296-3p
- hsa-miR-29a-5p
- hsa-miR-29b-2-5p
- hsa-miR-300
- hsa-miR-3121-3p
- hsa-miR-32-3p
- hsa-miR-328-3p
- hsa-miR-338-3p
- hsa-miR-370-3p
- hsa-miR-379-3p
- hsa-miR-381-3p
- hsa-miR-4252
- hsa-miR-4299
- hsa-miR-4770
- hsa-miR-489-3p
- hsa-miR-494-3p
- hsa-miR-519d-3p
- hsa-miR-526b-3p
- hsa-miR-6088
- hsa-miR-93-3p
